Set: PRDM1
Organism: Homo sapiens
Source: Harmonizome dataset JASPAR Predicted Human Transcription Factor Targets 2025
Set type: transcription factor
Association: target gene-transcription factor associations predicted using known transcription factor binding site motifs
Measurement: association by computational motif search
PR domain containing 1, with ZNF domain. This gene encodes a protein that acts as a repressor of beta-interferon gene expression. The protein binds specifically to the PRDI (positive regulatory domain I element) of the beta-IFN gene promoter. Transcription of this gene increases upon virus induction. Two alternatively spliced transcript variants that encode different isoforms have been reported. [provided by RefSeq, Jul 2008] (NCBI Entrez Gene Database, 639)
Link: https://ncbi.nlm.nih.gov/gene/639

Genes (2500):
ELMOD1, EBI3, ATAD3C, COL6A1, ZMYM3, MECOM, RBFOX3, STX6, SLITRK3, PLEKHA4, FAM241A, RYR3, NPFFR1, KLHDC9, CACNG2, H4C15, CELF4, NR2F1, HOXC8, MUC4, HOXB13, TNR, KMT5C, PABPC5, PRDM6,
GABRA3, CACNG7, CES3, H3C7, SV2C, ATP4A, CCKBR, CST9, OR10D3, TRPM4, SH2D2A, SKOR1, GRIA3, DGKI, G0S2, KCNJ14, SCYGR1, NPIPA8, LIFR, SUOX, ALX4, PDE4B, ZFHX3, TREML1, SLC25A14,
RIT2, CTLA4, KCNK3, OR6V1, CRYBG2, LAMA4, SMIM44, SALL2, ZNF827, CLEC4E, CTNNA1, RBMS2, CLEC12B, NALF1, SPMIP2, TRH, IGSF5, GDF11, TNFRSF11B, MINDY4, GLIPR1, RP1L1, MYH11, AMIGO2, CXXC4,
PRRT4, CCL26, LGALS3, PQBP1, LHFPL6, CUEDC2, ABCG2, STRA6, METTL21C, EDNRB, FBLL1, ZNF536, MC3R, EDIL3, TRIM6-TRIM34, ZNF761, BCL7A, HPSE2, OPTN, CCDC3, NLRP5, R3HDML, OR7G3, MELK, C1QTNF1,
ZNF493, TSC22D3, COL8A1, SYCP1, SOFU1, CDH18, KRTAP22-2, SPRED1, AHDC1, ASB8, FGFBP3, P3H3, ZNF83, PHF21A, LUZP2, HOXA6, OMG, PRR20E, CD28, PCNX2, TPBG, SYNGAP1, PPP2R1A, TRIM26, PLIN2,
SPDYE4, CFTR, PXMP2, ZNF600, NPY5R, ZNF366, ZNF28, VN1R2, COMP, RGS18, OR51F2, DMAP1, NDUFS5, TCEAL8, GBP6, SLC25A6, NNMT, CPA5, RIOK2, RNF222, GATA1, SMCO2, CAPN3, ADH6, SMTN,
SMOX, FAM167B, CLDN7, ZDHHC3, DPYSL4, KLHL22, SLC35B2, SSC4D, KLKB1, H2AC11, PKHD1, ARL4D, SLC9A1, VWC2L, SLC39A13-AS1, VGLL2, FNDC5, STAT6, ESR1, COLEC12, OR14I1, PPP4R4, PILRB, UBQLN2, PCP4L1,
COLQ, ATP1A3, CTSA, PEX11G, DLGAP1, DEFB125, CT45A1, GRM6, SYT12, PROZ, ZFP36, GRAP, EEF1AKMT4-ECE2, ZNF665, NTNG2, CARD16, GRID2, RGS4, OTUD6B, LY6G6F, FAM236C, RIPK2, PSG8, DLX3, ZNF561,
CEACAM7, HOXB6, HOXB3, IGFL1, RSPH4A, IL23R, HDHD5, AZGP1, PTPRA, NUMB, TAFAZZIN, ILDR2, MAEL, AIM2, MASP1, RNASE12, ZNF385D, POLG2, LARP1, LGALS12, ACKR3, CCL13, ENTPD1, EMILIN1, MIURF,
LEMD1, USP49, BSPH1, PMFBP1, PHACTR1, AGO4, ARFGEF2, OC90, PNPLA1, ZNF528, NXPE1, ARMC10, AP2S1, GUCY1A1, SLC16A12, COX6B1, SLC4A10, CHRNA2, PHC1, HINT1, ACTRT2, ARMCX2, RBAK-RBAKDN, MYOZ2, LSM8,
FBXW12, NEFH, NRAS, SNORC, RIPPLY3, ZNF888, ZNF160, GDNF, BLOC1S2, VCX3B, ZNF227, PGC, CXCL10, MTMR9, BAG3, XAGE1A, PCDH9, ZNF883, TRPV3, POU2F3, YPEL4, NCR2, LINGO4, TMEM273, S100A14,
ZNF432, PNPT1, MID2, GH2, NRXN2, NEUROG3, H2BC4, WNT10B, ZNF197, ENHO, ATG13, IYD, CCSER1, MRS2, SRF, CSRP3, SLC6A4, GREM2, CEACAM20, POLR2J3, OR10G6, PROP1, IGSF9, CNTN6, MICA,
RBM14-RBM4, MBD1, NT5C1B-RDH14, IP6K3, OR4F17, SLC7A8, CRH, CDC7, TSFM, AKR1B10, NDUFC2, LOC105378220, CERS6, FKRP, PSD2, GFY, PTH2, OCIAD1, PPBP, SSX1, ABHD4, MRGPRX2, PLEKHA1, SLCO2A1, GPC6,
TYW5, MAPRE2, MMP1, RBL1, HSD17B11, CATSPERE, S100A8, BEX5, OR4K15, WNT8B, CD47, MRPS18B, PRAMEF19, PRAMEF18, HSD17B14, ADGRF5, SMPD4, SLITRK5, RGS7BP, COL9A1, PNKD, KCNE1, MKNK1, MOB3C, ZZZ3,
HRNR, PAPPA2, OR6C1, SLC15A3, KHDRBS1, FGF13, MAGED4, CCDC89, ESCO2, TCEAL5, FOXL1, CFAP58, FAH, IGFBP6, MMP14, TMEM201, OR10H1, GPR84, SULT2B1, PLB1, PDCD11, ATP5MK, SLC48A1, RPTOR, ZNF850,
ITGA2, NKIRAS2, CD101, REG1B, GLI3, PDP2, POTEE, UCHL1, GPN1, GLYATL2, TLE2, MRPS35, VCAM1, HEPACAM, RORC, ARID4A, ARPC4-TTLL3, SSC5D, FAM135B, BBC3, YWHAZ, HARBI1, RNF6, TMEM265, DUSP29,
ZNF773, FXYD6-FXYD2, GFI1B, BMERB1, GPR173, DEFB4A, SCUBE1, OCEL1, BAZ2B, CCDC85B, HEMGN, PDILT, FBXW8, IRF3, RASSF6, ISX, OR2D3, MAGOHB, CCDC169-SOHLH2, GABRG1, ATP6V0A2, DCT, CCDC28B, SCCPDH, KCNC2,
KCNK2, KLK5, TMED9, FRG2B, FRG2, ZNF71, MED18, PGA5, WNK3, LZTFL1, SNRNP35, AMPD3, ACSBG2, PCED1B, SCAF11, CLIP4, PROC, TXNL1, WDR7, CMA1, ARPIN-AP3S2, ZNF841, SELL, PLAT, FXYD5,
OR6Q1, CTCF, LRIF1, DSC3, FAM161B, ABCB5, CDH17, SNRPN, SLC6A13, ANKDD1B, CD200R1, RSL24D1, NOX4, NCLN, COASY, SLC23A1, TMPRSS4, CCR7, VDAC2, IRX3, YTHDC1, SLC1A1, SP7, APOBEC3C, SNAP29,
MRFAP1L1, MAML2, PKN1, TRPV6, FAM47E-STBD1, IDI2, ATG16L1, DDO, ADGRL2, TFEB, FHDC1, HDDC2, ROBO4, NLRP4, MUC21, ZBTB16, PCNX4, SYBU, ARTN, TP53RK, ZNF843, ACKR1, MPP7, RAB5B, DCUN1D5,
CASP1, CYB5B, TIGIT, INHBC, ZKSCAN5, RIPOR3, ABCB11, CTSS, PPIAL4E, HOXC10, LAMTOR2, IPCEF1, GJA5, EGFL7, MDGA1, SLC12A4, NKX2-2, GJA8, KRTAP13-4, SNRPB, WARS2, PTGIR, ALPP, TCF7L2, PITRM1,
C1QTNF5, TMEM196, ZNF215, SERPINB1, IL36B, VPS8, SH2D3C, VSIG2, DEFB104A, TAC4, WNT9A, SCOC, IFI27, PLEK, BBS12, ARHGEF7, POLR1A, RBMY1D, RAC2, PTPRJ, H3C13, NLRP2B, DUSP10, GMNN, POLR3GL,
ANKRD34A, RORB, ANXA2, PAK4, HGD, RPL21, EPPIN, KANSL1, SLIT2, PINLYP, ZNF524, APOBEC3D, TRIM49D2, MNDA, MRAP2, MAIP1, WFDC10A, TMEM14B, FAIM, OR52W1, NFKBIL1, PEX5L, CPED1, TRMO, CLIC2,
FRMD7, RPLP1, FPR2, MICU1, AGL, RNF182, ZNF577, PP2D1, TMPRSS7, RAB3C, TIMP3, ADAMTSL4-AS2, GSTM2, ANKAR, BCL11B, RAPGEF4, IGSF6, STMN2, NAMPT, IFIT1B, EPB41L5, CLNK, TTC8, TXNL4B, SYN2,
ELMOD2, LY6G6F-LY6G6D, ARMH4, HAVCR1, OR2B11, LIPI, PRAMEF7, SZT2, MED8, PRAMEF9, CD99, ANXA8L1, HECA, IFITM2, TOMM7, FRA10AC1, TM9SF4, GPHRA, SLFN13, RASGEF1C, PDHX, AKR1C8, FAR2, RBBP7, TM4SF18,
FBXW10B, CHCT1, ERVV-1, RGPD1, RDH8, KLHL21, SPATA17, LRRC14B, COX7C, KIF18B, IPO9, RAD51D, FNDC8, GAL3ST3, LRRC59, UBL4B, IQCF2, OR4F6, SVEP1, TRAPPC13, SHLD3, LOXL3, CDHR3, SEZ6L2, ANAPC5,
RPL19, NCOA3, HIVEP1, PUM2, GSX2, KLF17, IL11, RBFOX1, FAM170A, NEMP1, GALP, OPLAH, AGK, IHO1, SEPSECS, GKN1, GTPBP6, JAKMIP2, CSHL1, SLC29A4, CHRM3, PRPF38B, CFAP97D2, CHMP4B, ELP5,
MMP12, TSSK4, PPAN-P2RY11, HNMT, CASP12, ZFHX4, TRERF1, MEIOSIN, COX17, MLYCD, MPP2, PGA3, ADIPOQ, UPK1B, DBN1, PDSS1, MGAM, ARHGAP33, FGFBP2, RCN3, SSBP3, HTATIP2, CYTL1, PGA4, DPYSL2,
PNMA2, SLC2A5, PODXL2, TMEM74, GNPDA1, STX1B, SPDYC, APCDD1, ABI1, PRSS33, FRYL, HTR3B, SMARCC2, DEFB113, GOLGA8B, BCAR1, ZNF444, FASN, ZNF789, RNASE8, TSPAN2, PSKH2, CCDC169, ACSM2A, FBXL15,
SAA2, SPIN3, HDGF, SERINC3, OR52A5, OR4S1, CHRNA6, CASP5, RXRG, NFATC3, CAPN9, METTL1, PATE3, ITGB5, CYP3A7-CYP3A51P, NR1I2, VSTM2L, PDPK1, RIBC1, LYZL4, CD2, KSR2, COQ6, ADGRB3, CDKN2B,
GALNT6, OPN1MW3, SNAP23, PDE4C, GULP1, NDUFA9, P2RY8, RNF41, PRDM1, SLC24A4, LRGUK, OSBPL9, CRISP2, RPSA2, AREG, RBP4, ARMCX6, OR6Y1, GK3, FGR, OR5D18, OR4D5, GPR158, FSHR, SGCZ,
KRTAP10-12, RAPGEF3, GYPE, DDR2, PMF1-BGLAP, ARSF, ITIH6, SEC22A, SRPX, SIRPA, COL28A1, GLI2, LHX5, RPL41, DNAJC21, SKA2, FKBP2, PANO1, TPM1, ZNF219, HSD17B4, IQCB1, PHF6, HEY2, SLC16A11,
SLC38A7, ZBTB22, COMMD8, ITGB7, HMGN3, ATF7, PRRC2A, CHD4, PPP2R1B, DCP1B, DDX18, IGSF11, TEX55, HFE, COL3A1, NUP93, PMEL, DEFA5, TAB3, TTF1, TOM1L1, FNDC7, ABRA, HELB, TMEM272,
SWSAP1, COLEC11, NLRP7, CLEC2D, PLEKHG1, AQP9, TNFSF8, JDP2, FAM89A, LGALS9C, SYCE1L, NUP160, PFKFB1, ASPDH, JOSD2, CLEC1B, KCNH8, OLA1, SAMSN1, PPIAL4D, PPIAL4G, PPIAL4H, FAM3A, CALM2, APOL1,
TIPE3, SLC25A27, CYP39A1, CLN3, C1D, NFKBID, RBM34, MYBPC1, PSORS1C1, PRICKLE2, GTF2I, LOC112694756, CCNI, MTNAP1, AADACL4, MMACHC, LY6S, MEGF10, TUT1, CTF1, BRD1, XDH, SLC45A2, TBX3, IL38,
MPG, NRXN1, CXCR2, CRCT1, SPINK13, ZNF75D, ZNF449, KATNAL1, XPO1, ZNF705B, TMEM275, CDK1, SHH, FIGLA, RNASE1, NFYA, BORCS5, SPNS1, AKR1B15, ELF3, ZNF836, RNF185, KCNQ5, PRPF8, MT2A,
CARD18, MAP3K12, KLHDC10, GNG3, CACNA1G, CLCN6, MUC13, MYCBP2, ABCB8, IGF2BP1, APOBEC3F, ZBTB43, ALOXE3, CFAP45, MS4A6A, TLX2, MSMP, FSCB, NPRL2, GDPD1, PRKCI, CDCP1, NUDT5, CDC123, SAXO2,
EFL1, PDE8B, TBX18, ERBB4, TMEM183A, RASSF9, CLEC20A, PPM1B, EEF1G, GDF5, ODF4, MSANTD2, FAM209B, MPZ, SETDB2, HTR1E, CLASP1, CERKL, NEUROD1, TEX264, ZNF415, PTGDR, GALNT2, CPT1A, CPXM1,
CLK3, SPON1, LDAF1, ZNF608, SECISBP2, CTRC, ERBIN, DCAF12, OR2F2, SMARCD2, MRPL42, GOLPH3L, MSH6, BMP4, NLRP3, SLC39A11, DEFB110, DNAJC6, PDK2, UCMA, DEFB131A, ERBB2, VTA1, FRMD4B, ING4,
SHROOM3, DNAJC10, RPGRIP1, SYT14, DIS3L2, EGLN2, OLFM4, PXDNL, PRLH, FABP7, LRCH3, PCDHA12, CA14, CTNNBL1, ALG13, CALR3, NKAIN3, MEAK7, CISD3, TIMM23, RFX4, TRIM28, PAMR1, ZNF616, RIPK3,
RAB4B, LMNTD1, AVIL, ETNPPL, USP17L10, RRM2B, OR2V2, MCRS1, PRPF40B, FAM184B, UCHL3, ZNF611, COMMD6, SEC22C, MMP3, AKR1C3, MS4A4A, DACT3, TMEM212, FLII, ACKR4, UBE2E1, ST8SIA5, SLC15A5, OR10C1,
ORMDL3, ALG8, TRIM64C, HSFY2, OR10K2, ASB5, KRT34, CLEC7A, EXOSC9, FGL1, SLC39A14, AEN, HSF2, TMED3, ATP5F1E, PRKCSH, SLC23A3, CREB3L4, CHURC1-FNTB, DGCR6L, NKX3-1, FLOT1, CFB, DNAJC16, OR2C1,
TMEM109, DDX3X, OTUB1, RPS6KA1, PRAM1, RPL17-C18orf32, CRYGA, SELENOM, CELF3, GJB5, UPK2, DPPA5, NDST4, H2AB2, IL13, DNAJC27, ATL1, SDR9C7, SEC14L3, MAP3K20, ADGRV1, NOL6, RAP2C, PLPPR3, GPSM2,
SLC35F1, SERINC2, KIAA1210, TNS2, TMA7B, NISCH, REG3A, FCF1, AREL1, NCF2, MARCHF9, RNPC3, SEMA3D, TNFAIP8, FCRLA, ACKR5, HPN, COX15, RGL4, OLFM3, OR7A10, IL18BP, EYA2, RRP9, YME1L1,
RCC2, PCDH7, SPATA22, HAX1, BRINP1, LRRC71, ERMAP, ADGRG5, ADCYAP1, PCSK6, HOMEZ, SMIM20, ZPR1, BAIAP2, SBK3, WDR25, SHISA4, ERP27, ARMCX5-GPRASP2, SLC17A7, IL17F, ZNF592, LYPD1, SHANK1, KCNJ4,
SBSN, OR10J1, LOC124905743, MRPS7, FGF1, FOS, PRSS2, SUSD5, CHRNA10, DAPP1, TLX1, KCND3, ST6GALNAC5, CSH2, CSH1, GARRE1, LMNB2, ATXN7L3, ABCB4, LSAMP, LLGL1, DMKN, VWA5A, FGF22, CD300E,
CCL5, RHNO1, GATA3, OBI1, CORO7-PAM16, DCSTAMP, EPHB1, ZNHIT6, CYP4F8, DPP7, WFDC6, IFNL2, FCRL3, ZNF880, MASTL, KCTD10, UBE3B, DAXX, PDE3A, MARCHF6, INCENP, AMOTL2, ZNF587B, IST1, SLC10A4,
BEX2, TES, GALNT17, CC2D2A, OR2T12, STON1-GTF2A1L, HPS6, PRPF18, PPP6C, RMND5A, SNX29, NPIPB2, DEFB114, XRCC5, ATXN7L1, ADA2, EPHX1, TNRC18, RPL15, TENM4, AKT1S1, RNF138, GUCY1A2, OR4N5, PRR9,
POU5F1B, FOXM1, TULP3, MAB21L1, CCM2, GAD2, POFUT4, MITD1, ARGLU1, RPL36A-HNRNPH2, GOLT1A, NID2, TMEM237, ST7L, BUB1B-PAK6, GPR161, TNS4, ZNF460, PTPRN, TGM5, CD2BP2, UCK2, NUP214, ZNF354B, MYBBP1A,
CCL11, EPPIN-WFDC6, PACSIN3, MRPL30, LRFN3, STAG2, CNOT6, ST3GAL5, MYLK2, LCE1D, GDPGP1, KRT18, FAM217A, CCZ1B, CLCN4, SLPI, CCDC175, BMP3, TNFRSF9, GUCA1ANB-GUCA1A, LOXHD1, PTAR1, CLCN1, ZNF648, GNAS,
HAUS7, ARHGDIB, OR52N1, ABCA12, CIROZ, VPS72, PRSS58, TMEM64, DDX56, TGM6, FCN2, ZFP14, KEL, CHST4, CMTM5, PATE1, ZNF646, TSPAN13, NUTM1, NOP10, MYCN, TP53, PTBP1, SPRR2F, EXOSC8,
KTN1, FOXP3, ACAD9, CNGA4, FHIP1B, MGA, PIK3C2A, CASP14, USP28, OR10AG1, STOML1, HNF1A, SLC35E3, WFDC10B, NUDT7, TRIM43, PDCD6IP, LCE1F, SIX3, CSRNP3, MS4A8, POLR3A, NR3C1, MRPL44, ZIC3,
CHRNB2, REELD1, BPGM, SPRR2A, MPP3, OR10A4, ITM2A, CISD2, TSR1, USP50, CLDN14, BCL9, ZNF223, PALS2, PRB4, MMP26, SPIN2A, MRPS18A, PHACTR4, IL33, TXNDC16, CORIN, CER1, PRNP, LILRA6,
ZNF782, OTUD7B, AKAP3, PBDC1, S100Z, VCX, TBPL2, OR2AG1, BRINP2, HS3ST3B1, BEST4, KIF1A, IL20, TBCE, HES7, GZMA, DNPEP, AP1M1, MTHFD2L, MC1R, OR52E5, RNF7, FAM186A, CKMT1A, CKMT1B,
PMCH, SAMD11, GTF2H3, EIF2B1, SLC13A4, KCNIP4, ENKUR, SMLR1, GCSAM, OR7A5, OR6C4, APOC4, HSPA2, MTERF1, USB1, CETP, EZHIP, CYRIB, TUT7, RAB25, TARP, CDK10, UCP1, GARIN1A, MTCL3,
GCNA, GPR141, TINAGL1, CLUL1, STYK1, ARL6IP5, KCNJ16, TACO1, CLEC2L, WLS, STK4, ZBTB9, EXOC1L, ZBED2, KLHL26, KNCN, PLCL2, ZNF30, ARMCX1, NDUFB9, CCDC15, SEMA6C, GCM2, THSD4, BPNT1,
VPS41, PSEN1, PLAC9, MT3, ZSWIM5, HLA-DRA, CHORDC1, ZNF333, ADGRE3, TEX47, OR2T27, CFH, INSYN2B, CLEC6A, PLOD3, PGM5, WDR26, UTP4, PUM3, PUS7L, TMEM151A, OR8B8, SLC12A6, VDAC3, OR2L8,
TCP11L2, RARG, STAM2, TFG, DPPA4, SRY, ARHGAP25, STOML3, HELT, LRIG3, CPO, CHEK2, KRT38, RUNX1, SP8, TOMM5, POTEB3, COL4A4, COL4A3, PRR7, SEL1L3, KLRB1, INTS2, IFNB1, GAS1,
ARHGEF28, NTN1, SAP30L, TMEM190, AHR, OR4N2, DNAAF19, PLGRKT, CHIC1, SAA4, CCL16, CHRFAM7A, ATP1A2, SCUBE3, AMOTL1, BTF3L4, POLA1, NLGN4Y, BCL3, NEUROD4, HOXC5, JCAD, NOTCH2NLB, VPS25, SCTR,
OR1L3, PTGER4, PSMD1, TAF1L, LY6K, NSD1, EGFLAM, ANKRD30BL, OR4C15, GOLGA6L4, CCL27, RTCA, MRC1, LGALS14, OR4Q2, SLC24A5, TIFA, PHF23, ZNF274, ARMCX4, NCAM1, KCNK10, ELAVL2, MIPOL1, FOXO3B,
RBM11, WBP2NL, CEP89, TGM1, SPOUT1, XKR7, FMO4, CMPK1, CD109, CD69, TMC5, CRTAC1, CEP76, TESPA1, BTN1A1, KDSR-DT, SPAG11A, MITF, ABHD18, TOGARAM2, RNF31, HMX1, SLC32A1, CALCRL, SEPTIN7,
TSHB, SYNCRIP, PMEPA1, SLC25A48, WIPI1, CD9, E2F2, PSG2, TUBB, TTC33, CEACAM8, ART5, SLC35H1, CYLD, PHF1, GAL3ST4, RAB8B, KCNA7, ANGPTL1, ASB4, VGF, ZNF655, DHX15, HOXC13, CAMKK1,
KDM1B, TMUB2, PRAC1, TPMT, SIGLECL1, ARHGAP1, SKIC2, HOXA3, OR56A1, TMEM33, CIMIP4, SRMS, CBLN4, CCDC38, PALM3, USP17L30, RGS7, USP17L21, USP17L28, USP17L22, USP17L23, USP17L20, USP17L5, USP17L29, USP17L26,
USP17L27, USP17L24, USP17L25, RASSF7, S100A9, USP17L19, USP17L17, USP17L15, USP17L13, USP17L12, USP17L11, USP17L18, TEX26, ONECUT1, PDE10A, DGKK, LOX, CD70, STT3B, PDE1C, F2RL1, KLRG1, UBE2H, SLC7A11, ZNG1E,
ATAD2B, ZSCAN25, RBM45, CDK13, BANF1, NTM, CCDC178, ARSK, SMIM3, RCAN1, SKIC3, NTN5, CHRDL1, CYB5R4, PRAMEF17, SKAP2, NDUFS4, MOCOS, SLC9B2, PRSS35, UMODL1, CTNNB1, CLVS1, HNRNPA1L3, WFDC12,
ZNF34, TMPRSS11B, CEACAM1, STX11, MNS1, OR5AC2, PIK3C2G, KRTAP4-1, PRDM9, SYF2, PIAS1, NLRP12, SPINT4, ARAP3, OR5P3, NBPF10, COG8, BRPF3, PIK3R2, NPPA, STXBP6, SEMA3G, C3AR1, HJV, THAP11,
MTMR11, DDX60, DDB1, PTDSS2, SMAGP, C1QL3, SREK1, MBTD1, DOC2A, LEUTX, AIFM2, APOL6, PCNX1, UNC5D, CCDC77, CNKSR3, FGF10, KDM5A, STRADA, AVPR2, CIC, OPALIN, PNLIP, BTN3A3, OR2B8,
MRLN, PCGF1, DUSP6, LMO4, TMEM11, LHX2, TSNAX, LYST, TRMT61B, CAPRIN2, IRX4, CACNA1F, GOLGA6L9, L3MBTL4, TEDDM1, CADM2, PLP1, LRP2, IGF1, SMYD4, SCLY, SLC35A2, ZNF200, SERPINA2, NUF2,
HTR2C, PRB3, CIB1, MUL1, ESPNL, STK10, VKORC1, BNIPL, MDN1, TUSC2, GPATCH4, APOBEC3G, SFXN1, ICAM4, CNBD1, PDZK1, CLEC19A, LIPJ, RAB29, IL13RA2, SLC27A3, LSM2, BCL2L2-PABPN1, CXCL14, OR5B12,
RNF43, RHD, NPIPA2, NPIPA3, IFI6, DPEP1, PCDH10, SLC19A1, OR9A4, TMEM198, LHX1, GSTT2, EGFL8, TRIM39, CADPS2, SLC6A20, ARL16, SMG6, FRMD6, LRRC8C-DT, TMEM14C, ZEB2, BIVM-ERCC5, CTSL, IMMP2L,
BIVM, POGLUT2, LYPD5, ASTL, DMD, RPL34, ZNF283, OPRD1, GLIPR1L2, SLFN12L, STPG1, TNFAIP6, SEC14L5, NAV2, RTL9, NOP58, SYNGR4, TMEM143, FNDC9, POLR2H, BNIP3L, DTD1, TEX51, OLR1, ATXN7,
HS3ST4, CNTNAP3B, TUBD1, GPR101, ZNF425, PRKDC, ZNF398, SENP1, MCM4, CACNA1S, PWWP3B, LTA4H, NLRP11, RHBDL2, RHOXF2, GTF2IRD2B, ZDHHC15, EXOC3L4, NODAL, CHGA, SNX24, POTEA, KHDRBS2, SPRY2, LGALS9,
SMAP1, DSCAML1, CHCHD3, GOLGA8Q, GOLGA8N, SEPTIN1, ARSJ, KCND2, TBCA, CCDC91, TYW2, MRPL45, NRL, ASF1A, KL, ITGA3, ZNF518B, PEX19, MEF2A, TASOR, MIEN1, RERGL, ACLY, TMTC2, OSGEPL1,
SEC11C, CFC1B, SLC18A2, KRIT1, AGAP2, UBL3, ANKIB1, AJUBA, TMOD1, MSL3B, TPO, TFF3, MOGAT3, PATE2, DNAJC7, SMAP2, MCOLN2, MYBPH, GPR65, HSPA13, METAP2, ABHD6, KRT222, HBB, OR5K2,
CA12, NOX1, ZSCAN4, ERAL1, RNF148, GABRG2, NRG2, MYT1, PLIN1, GRXCR1, CFAP126, SYT17, PTPN21, OIT3, EIF2D, DEFB103A, UBA5, S1PR3, U2AF1, THSD7B, HTR1F, SLCO1C1, OR5AN1, DRAXIN, RNF133,
SIPA1, MAPKAPK5, TMEM88, HIGD2A, KIAA0753, VIL1, PCTP, PPY, THY1, TXNDC17, DDN, NOP16, RCE1, OR5K1, PRR5L, UNC45B, OR10A6, IKBKE, TIMD4, SULT1E1, OAZ3, OR2A5, RGS5, DCTN4, OR2L3,
RDH11, ARLN, FSD1L, FAM240A, OTUD5, CPA4, ENPEP, PMIS2, SPATA16, NDUFAF3, IRAK4, IGFL2, TMEM225, SPPL2A, OR5L1, YIPF4, DPPA3, UBR1, CFAP54, PON2, AOPEP, KDM3A, FBXL2, DKK1, FIBIN,
RXFP1, NYX, TRIM48, DAZL, HERC5, OR2G2, ATP5PD, ZNF677, LCOR, NOTUM, RGS6, GAGE10, ACOX1, TEN1, INO80E, PPP1R2C, CCL3, LMCD1, KRT73, CAVIN2, DSG2, IRS2, KCNAB1, NSFL1C, MYOG,
KRT72, SULF1, DEGS1, ANKRD20A1, APOOL, MYOM3, EFCAB8, U2AF2, CNOT3, WWOX, ZNF485, WAC, TIMCC, LZTS1, TMEM235, FCSK, CEP95, PTPRG, ENO3, CCN4, CLDN5, AP5M1, BYSL, MED20, FAM169A,
SND1, EPAS1, H3-5, SLC6A17, NSD2, NAPSA, PSG5, RPS19, SCRT2, ATOSB, ZNF426, WDR49, CDV3, CD5, CRIM1, LSM10, MFSD6L, SOBP, SLC6A16, CNTNAP1, SULT1B1, PVRIG, ACSM6, ASPH, FAM3D,
NAA30, FRAS1, FCER2, OTOR, GPD1, KCNA10, OR5T3, SATB2, PARP3, SGTB, PLGLB2, TDRD12, RIGI, CEL, ADAMTSL2, CXCL1, LYSMD2, TMOD2, BOD1L2, SP100, CIMIP2A, SSRP1, LRRC3B, CT45A10, ZNF670,
TFAP2C, OXCT2, FFAR4, COLEC10, ZSCAN2, CLDN12, PSG11, GPM6A, WARS1, CLMN, NICN1, UBE2Z, MTRR, ACP3, IFI44, DOK6, KLK12, FCRLB, FAM149A, ITPRID2, SMNDC1, SERPIND1, POM121L2, FKBP4, TIMM10B,
ARFIP2, GTF2H5, ARHGAP9, IFT56, DDX1, KIAA1217, CSTB, LAPTM4A, SATL1, ZNF711, SFRP4, TIFAB, RLN1, ONECUT2, CRTAP, RPL3, RAB40B, PEX12, ZNF2, CDR2, FABP12, SCAF4, OLIG3, SOX10, BAHD1,
ADGRB1, CXCL11, SYT15, RAB11FIP5, LOC107985101, LHFPL7, PLXNC1, REXO2, NHLRC1, LIN9, PLEKHG5, NUCB1, PCCA, KLHL4, FAM133A, DNAJB1, FN3K, FGD2, YWHAB, MSL1, COG6, TMEM126B, GATAD1, DTX4, LORICRIN,
RTL4, YEATS2, MED4, ADGRG7, MSN, TACC2, CD96, KRT17, ZNF280A, MADD, MERTK, PRRT3, SELENOH, EVX2, MYBPC3, PICALM, MRPS21, MINK1, YAP1, POTEM, MAB21L2, BTNL9, POTEH, ACADM, FANCF,
ZNF793, WHAMM, MDM4, FAM107A, ERC2, ALG3, RFPL4A, MS4A10, CENPH, EEF1AKMT4, PPP1R10, ANGPT1, KCP, PHKB, BLVRB, EXOC5, PAIP2B, OR2AT4, TMEM106C, VMP1, RSPH10B2, PLIN4, FAM167A, KIAA0232, MBD4,
RAB3IL1, CRYBA4, TNFRSF1A, SMCP, DHX38, SCGB1C2, MRPS14, CREG2, FLNA, CERS3, CALML4, SNAI3, SIMC1, NEMF, ATXN1, KCND1, PEAK3, SPDYE12, SPDYE8, ORC4, SMARCC1, LYSMD1, HNRNPA1L2, OR56B2, ITGA5,
ANO4, FZD5, GTPBP4, GIMAP8, MDP1, SLAIN1, PKN2, SRSF5, GARIN1B, PRSS41, OR8B3, FXR2, RASGRP1, CACNB1, HYOU1, CHIT1, UTP15, KLHL14, AGAP6, NSG1, KCNK16, ST6GALNAC4, CD53, CRLS1, EFCC1,
PSMB11, FMNL3, ITM2C, CLEC18B, ALPK3, RCC1, SERPINB10, GPR6, CYP4F22, TFAP2E, DENND1C, SOX14, EDN1, SACK1E, HUWE1, TMEM17, CXCL9, TEX11, PTK7, DPP6, SRRM1, PATL2, P2RX4, B2M, HRH2,
BABAM1, OR2H2, RHOD, ZNF441, AASS, ZNF138, PMP22, ZNF324B, DCLK1, SMYD3, ISLR2, UTS2B, TMEM151B, KRT36, MAD2L2, ACOX3, AKT1, GXYLT2, LBX1, LOC102724023, DLGAP3, TMCO1, VCPIP1, SYT5, TCAP,
HSD17B3, TMEM238, RPL28, ZSCAN30, TMIGD1, TAGLN3, FAM114A2, SLC38A11, MFAP3, FAM76A, CHGB, NCKIPSD, RACK1, IKZF1, CLEC3B, COL6A6, PDGFRA, NSD3, ST3GAL4, SUPT6H, DRC11, PF4V1, B3GALT1, CEP85L, IGDCC3,
TFF2, NR2C2AP, ARR3, AGFG2, MIOS, ZMAT4, SMAD7, DMAC2, CIROP, PTGES2, FZD2, RCOR3, DNAJB12, CD80, GYS1, RUVBL2, SDF2, ESRP1, CEP112, CIP2A, MRPL35, EPHA10, CUTC, CCIN, CDH19,
TRPS1, CYP4F2, ZNF222, FMN2, ABI3BP, UBXN6, SRP72, RPP14, HTD2, HROB, CTSE, EIF4B, ZC3H12A, MYL2, HBS1L, FDXR, SPDYE16, CARMIL2, NUDT14, IVD, UST, TP53INP2, ZNF239, CEP170B, SRARP,
OR7D2, LEO1, GPATCH2L, POLK, ASPSCR1, INSL5, TTLL10, GPR25, CD59, DEFB131B, JMJD6, ZNF217, CNGA2, KANSL3, FER1L5, VCAN, SPATS1, ZBTB26, CXCL5, BPIFB3, DHRS4L2, TBXAS1, TMEM87B, ENPP1, NREP,
MST1R, FAM170B, TNFRSF13C, CHKA, WNT7B, EBF1, ACAN, BSX, NUDT9, ENTHD1, HMGXB4, PGAP6, SLC25A45, IQGAP3, PCSK1, ACTN1, CNTN1, SNX32, MMP24, STUM, UBE2G2, SYT16, ODAD4, COL27A1, GNG8,
CDRT15, BMP10, TMEM37, ZNF878, MSL3, GRM5, RTP4, NFE2, COPZ1, ADAMTS4, EID2, SSR2, BUB3, PPP1R13L, YBX3, BBOX1, GCC1, HMCN1, TMEM9B, CARMIL3, LEKR1, TERF2IP, ATP2B3, CLEC10A, DPEP2NB,
ATOH7, STEAP3, CORO1A, RAB13, ZNF419, ASZ1, FAM76B, ARL8B, RPL29, CDCA8, BRWD1, PKD2L1, SPACA6, CHST1, LEFTY1, HELQ, MRPS18C, OR51T1, KLHL15, RFT1, SLC4A2, ATAT1, IL1R1, OR8G5, BCAP29,
OR1N2, ZNF831, RAD21L1, ACTRT3, OTUD3, PHGDH, OR4C3, NCMAP, CELSR3, CD40, SP140, ETV4, SPART, TUSC1, PRPF4, CDC26, RGS20, SORD, OR14L1, OR4K2, ADM5, UBA52, CCL4L2, DLGAP4, ACOT1,
PPP2R5B, AKTIP, BATF, CYB5D1, TAS2R60, OR5AS1, MPHOSPH6, KLF8, POTEJ, ATG10, GPR37L1, NMRAL1, OR52E8, CREBZF, FAM149B1, RBM27, CDK7, FANCC, TMBIM1, PTX3, GOLIM4, PML, CHMP4C, PHYHIPL, SLC22A2,
ACOX2, LHX9, TNF, CLRN1, HPSE, DVL3, SLFN5, TSPAN16, ERICH4, UGT3A2, DYDC2, FYCO1, RPS11, PPP2R3B, CSNK1G1, SMIM15, PEX5, POLR2J2, POLR2J, TXN2, ESS2, KDM8, TMEM132C, TRRAP, ATP5PF
